UMP kinase activity
Bos taurus, Gene Ontology annotations

Catalysis of the reaction: ATP + UMP = ADP + UDP.

Identifier: GO:0033862
Parent terms: is a nucleoside monophosphate kinase activity
Aspect: molecular function
Evidence codes: IBA biological aspect of ancestor; IEA electronic annotation

Genes annotated directly (3):
- AK9 (adenylate kinase 9): enables, IBA
- CMPK1 (cytidine/uridine monophosphate kinase 1): enables, IBA; IEA
- CMPK2 (cytidine/uridine monophosphate kinase 2): enables, IEA
